# peroxisome biogenesis disorder 1A

Organism: Mus musculus
Source: Alliance of Genome Resources disease annotations
Evidence codes: IEA electronic annotation

A Zellweger syndrome that has material basis in homozygous or compound heterozygous mutation in the PEX1 gene on chromosome 7q21.

Associated genes (1):
- Pex1 (peroxisomal biogenesis factor 1): implicated via orthology, IEA based on PEX1 (Hsa)

Identifier: DOID:0080476
Synonyms: PBD1A; peroxisome biogenesis disorder 1A (Zellweger)
Parent terms: is a Zellweger syndrome
